GO term: histone H3K4 monomethyltransferase activity
Species: Xenopus tropicalis
Database: Gene Ontology annotations
Description: Catalysis of the reaction: L-lysyl4-[histone H3] + S-adenosyl-L-methionine = H+ + N6-methyl-L-lysyl4-[histone H3] + S-adenosyl-L-homocysteine. This reaction is the addition of a single methyl group to the unmethylated lysine residue at position 4 of histone H3, producing histone H3K4me.
Identifier: GO:0140945
Synonyms: histone H3K4 monomethylase activity; histone lysine N-monomethyltransferase activity (H3-K4 specific)
Parent terms: is a histone H3K4 methyltransferase activity
Aspect: molecular function
Evidence codes: IBA biological aspect of ancestor; IEA electronic annotation

Genes annotated directly (2):
- kmt2c (lysine methyltransferase 2C): enables, IEA; IBA
- kmt2d (lysine methyltransferase 2D): enables, IEA; IBA

Genes annotated directly: enables, IEA (4):
setd4 kmt2a setd7 kmt2b
